Factor: Bap1 (Brca1 associated protein 1)
Organism: Mus musculus
Source: ChIP-Atlas target genes
Method: ChIP-seq peaks within 1 kb of the transcription start site, averaged over public experiments; at most 1,000 genes are listed

Genes ranked by mean peak score (1000):
Pgk1, Yipf2, Timm29, Rnf38, Sugp2, Armc6, Snx12, Upf1, Hspe1, Hspd1, Dynlt2a2, Dynlt2a3, Tcte3, Ubr4, Ermardl1, Ermard, Tmem101, Cltc, Ehmt1, Cops8, Pcbp1, Nub1, Kmt2a, Txnl4a, Naa12,
Uspl1, Zfp523, Kctd5, Tcf4, Ermardl2, Slc39a3, Rab3gap2, Zfpl1, Cdca5, Cpsf1, Npas4, Nup50, Slc39a13, C87436, Zfp143, Supt4a, Rab33b, Ctnnb1, Nme1, Rad21, Srsf1, Ube4a, Sart1, Xpo5, Polh,
Mkrn2, Eif1ad, Banf1, Polr3b, Snx29, Ccz1, Cherp, Wipi2, Pofut2, Slc15a4, Naa40, Dffb, Cep104, Gar1, Tsga10, Herc4, Pola2, Phf12, Ddost, Ints13, Fgfr1op2, Mapkapk5, Otud7b, Snrpc, Stx16,
Pabir1, Mrpl21, Ighmbp2, Yy1, Dcp1a, Rab35, Nadk, Xpnpep3, St13, Mrpl49, Fau, Mrpl44, Zc3h18, Wdfy2, Zfp28, Gtf2h3, Eif2b1, Mrpl12, Spg7, Psmg1, Usp12, Rpl9, Lias, Chmp1b, Syf2,
Pten, Sart3, Iscu, Kiz, Gatd1, Txnl4b, Dhx38, Setx, Hexim2, Taf4, Fam227b, Dtwd1, Rer1, Ppil4, Morn1, Psma2, Mrpl32, Serac1, Gtf2h5, Tmem170b, Mex3d, Thumpd3, Smu1, Mtg1, Gnb2,
Cfap20, Zfat, Hp1bp3, Gle1, Ssu72, Dynlt1b, Zbed4, Crtc1, Sprtn, Ninj1, Exoc8, Ankle2, Mmaa, Utp15, Psmb2, Ankra2, 1110038F14Rik, Mtf2, Ccnt2, Gmcl1, Scrn3, Cirsr, Dok4, Rce1, Man1b1,
Dgkd, Mtch2, Opa1, Rock1, Smndc1, Crebrf, Hint3, Nudt5, Cdc123, Pop7, Leng8, Insl6, Cdc34, Nup133, Asmt, Ube2d2a, Tbp, Ndufa10, Tbc1d17, Safb2, Safb, Mettl25b, Isg20l2, Akt1s1, Prpf40b,
Harbi1, Cdkn2aip, Atg13, Tbc1d7, Tent4a, Kmt5b, Pim1, Phb2, Emg1, Adrm1, Gpam, Actn4, Aacs, Fam220a, Ssna1, Anapc2, Pgrmc2, Map2k4, Abhd2, Ubxn1, Srrm1, Nup153, Cpt2, Hjurp, Dhx8,
A730008H23Rik, Vps51, Utp3, Btbd8, Ythdc1, Mbtps1, Slc44a2, Ubac2, B4galt7, Abtb1, Sertad2, Hnrnpl, Trim37, Siva1, Tsc1, Nup58, Rfx1, Med6, Rpl27, Phf7, Bap1, Csnk1a1, Ppp1ccb, Ppp1cc, Pabpc1,
Kremen1, Cnot10, Atg101, Pknox1, Ldlrap1, Gm5165, Twnk, Mrpl43, Mfge8, Rnf166, Ctu2, Senp8, Myo9a, Rbx1, Tmem203, Ndor1, Chordc1, Pcgf5, Rnaset2b, Ginm1, Uhrf2, Ccser2, Gtf2a1, Bcas3, Usp25,
Nup107, Unc50, Coa5, Tmem42, Atg7, Saysd1, Cnot11, Tmem116, Erp29, Metap1, Rgl2, Ndufs7, Tbc1d15, Kmt2c, Rpf1, Cnpy3, Scyl1, Lig4, Atp6v1g1, Ap1g1, Abcf1, Trim3, Get1, Gatad2a, Ndufv1,
Trim41, Zfp664, Ccdc92, Ppfibp1, Grb2, Usp2, Snrpd3, Hps5, Gucd1, Gtf2h1, Hbp1, Nup214, Zbtb41, Slc35e1, Rae1, Mbd2, Ncbp2, Brd10, Ncbp2as2, Fem1c, Banp, Susd6, Asap1, Fzr1, Septin2,
Pip4k2b, Hdlbp, Bmp2k, Sptlc1, Ilf3, Psph, Cct6a, Auh, Pitpnb, Pex10, Gss, Tomm20, Fbxl3, Ramac, Eif3j2, Eif3j1, Ppp1r10, Mrps18b, Mettl2, Smarca4, Klhdc2, Sspn, Sf3a2, Plekhj1, Homer1,
Bbs2, Tmem59, Tceanc2, Cdc42se2, Tubg1, Skic2, Retreg3, Nelfe, Adss, Zc3h6, Ube2j2, Med20, Gm20517, Bysl, Clptm1l, Cactin, Atp9b, Tfip11, Etfrf1, Dnai7, Cdk11b, Eloa, Chmp7, Hsp90aa1, Mlec,
Orc4, Mbd5, Tfam, Stx12, Skic8, Sppl2b, Spen, Lsm7, Atg12, Ap3s1, 5031439G07Rik, Dync1li1, Gpatch8, Psmc6, Gm27021, Emc8, Cox4i1, Pik3ca, Xpr1, Mthfr, Qtman, Clcn6, Mfsd8, Smurf2, Cops7a,
Anapc15, Tbc1d23, Lonp1, Catsperd, Wdsub1, Esrra, Cc2d1b, Gxylt1, Prdx3, Zfp276, Vps9d1, Uvssa, Sec23a, Epb41l2, Srp19, Cdc50a, Frat2, Sap18b, Sap18, Anapc4, P4ha1, Birc5, Trp53i13, Smg9, Mxi1,
Mief1, Atxn2l, Eif4a3, Trub2, Limd1, Erlec1, Asb3, Mycbp, Dad1, Abhd4, Rps12, Dnaja2, Ascc1, Anapc16, Sfi1, Ppip5k2, Gin1, Tcirg1, Frmd6, Mapk8, Ola1, Ilkap, Hinfp, Acap2, Rhbdf2,
Abhd10, Mast3, Caprin2, Dennd4c, Ruvbl2, Gys1, Cic, Xpc, Phlda1, Lsm3, Elavl1, Pou2f1, Esyt2, Vma12, Poldip2, Scaper, Nat10, Ubap2l, Tsn, Klhdc4, Ltap1, Pacs1, Ccdc28a, Phip, Zfp217,
Wdr48, Sh2b3, Palb2, Dctn5, Odc1, Morc3, Mob2, Fam241a, Tepsin, Prkcd, Ndufaf8, Fmnl3, Naa35, Ddx56, Drap1, AI837181, Pias1, Alkbh5, Srpra, Map2k7, Foxred1, Rpia, Zfyve1, Rad23a, Ints3,
Ist1, Snx2, Zfpm1, Ddx50, Taf9, Rad17, Psen2, Ppfia1, Ak6, Nfatc1, Ppp1r2, Klf16, Slc9d1, Golga1, Dcun1d2, Sik1, Bag6, Copg2, Ep400, Smc6, Rbm34, Gen1, Kdm5a, Xkr8, Get4,
Iqgap1, Capza2, Sugct, Mplkip, Mphosph10, Mcee, Calm1, Caap1, Tut7, Rps14, Coro1b, Aip, Kazn, Osbp, Nmt2, Pcnx3, Map3k11, Wdr74, Usp32, Tprg1l, Itpka, Arid3b, Trim23, Trappc13, Shld3,
Vps52, Tmem63b, Tmem131l, Rps18, Mrpl14, Ccdc112, Rps7, Clptm1, Agtpbp1, Mlf2, Nlk, Gpbp1l1, Ezh1, Zfp236, Dazap1, Ubxn6, Nol7, Slc38a10, Marf1, Zfp318, Wdr18, Trim36, Svbp, Nolc1, Fam234a,
Slc33a1, Nt5c3, Msra, Ddx59, Rmp64, Hddc2, Usp8, Cyrib, Ralgapb, Kdm2a, Coa6, Ddb2, Mrpl38, Wdr25, Wars1, Usp37, Cnot9, Aspscr1, Sde2, Gdpgp1, Cib1, Abcc10, Tomm40, Snx21, Pds5b,
Spata1, Gng5, Mrs2, Xylt2, Rfc1, Dhcr7, Tcf3, Mcoln1, Ccdc88a, Cox6a1, Dus1l, Actb, Ppp6r1, Dop1b, Exosc5, Bckdha, Vps13a, Atp11b, C9orf72, Zmym4, Smg7, Ino80c, Ergic3, Arfgap3, 6430550D23Rik,
Vps26a, Taco1, Larp4b, Atox1, Yeats4, Cacybp, Srebf2, Trmt2a, Ranbp1, Chlsn, Ppp1cb, Chpt1, Chmp5, Bag1, Serinc5, Orai1, Napepld, Tbrg4, Smarcc1, Sugp1, Mau2, Gk5, Dnajc13, Pskh1, Cstf2t,
Arhgef11, Dync2i2, Rab22a, Pomt1, Degs1, Tmem222, Sdha, Lsm14b, Ccdc127, Parp6, Arfgef2, Lin54, Twf1, Sfxn2, Ost4, Arl3, Anapc11, Alyref, Ranbp3, Slc25a39, Mafk, Ranbp2, Oxsm, Ngly1, Lmbr1,
Uso1, G3bp2, Clic4, Tmem120b, Mbd3, Dguok, Ino80d, Fbrsl1, Irgq, Zbtb40, Zbtb37, Ift54, Arpc2, Rnf214, Pcsk7, Ccdc82, Rragc, Rpl29, Ncaph2, Lmf2, Erlin2, Rad23b, Prex1, Klhl9, Kat8,
Ccsap, Pgpep1, Naa50, Atp6v1a, Pxmp2, Pole, Ppp4c, Rfk, Tomt, Lamtor1, Tctn1, Sgcb, Sdhc, Mpz, Bnip3, Sdf4, Rnpc3, Mapkap1, B3galt6, Exosc4, Ccdc86, Cep295, Rpap2, Glmn, Vdac3,
Tgoln2, Tgoln1, Ing5, Snrnp200, 1810024B03Rik, Prkrip1, Stim1, Htra2, Ulk1, Snx30, Pank2, Pan3, Eea1, Zfand1, Ern1, D030056L22Rik, Cyth1, Amz2, Ndel1, Tomm7, Ric8a, Bet1l, Immt, Spdye4b, Rnaset2a,
Rbak, Maz, Zbtb2, Rapgef6, Cdc37, Gpbp1, Vps37c, Usp45, Chaf1b, BC003965, Vav2, Tsnax, Mrpl20, Tor1aip2, Tor1aip1, Abhd18, Tpt1, Prrg2, Ppa1, Nosip, Klhl7, Inip, Wdr45b, Smurf1, Serinc3,
Sypl1, Slc4a7, Ahsa2, Zfp524, Fiz1, Sinhcaf, Plekho2, Oxnad1, Dph3, Zyg11b, Xrcc1, Usp3, Tnip2, Spg11, Trmt10c, Ccndbp1, Acer3, Aasdh, Oard1, Nfya, Ltn1, Tfb2m, Oser1, Cnst, Csnk1g2,
Bltp2, Zc3h12a, Whr1, Slc61a1, Foxj3, Fbxo31, Dxo, Acads, Abcf3, Zfyve27, Tmem134, Nrbf2, Angel1, Fnbp1, Avpi1, Tmem123, Prkab2, Ilrun, Rtn3, Rabif, Nr2c2, Mpc2, Hps6, Dcaf6, Pdpk1,
Mzt1, Bora, Flad1, Arf1, Drg2, Rab10, Snx8, Tef, Usp28, Tbc1d22a, Secisbp2, Ctbp1, Nemp1, B230219D22Rik, Zc3h13, Twsg1, Rpsa, Sphk2, Rpl18, Pak2, Ap1m1, Tbc1d13, Atg4d, Fra10ac1, Stk24,
Sgta, Rfx2, Nsun6, Larp4, Arl5b, Oga, Klhl36, Slc25a40, Mcm7, Dbf4, Cnnm2, Ap4m1, Mrps28, Fam107b, Tmem87b, Lrpap1, Tbc1d16, Iba57, Ccdc40, Zdhhc20, Trrap, Rab5a, Kmt2b, Khdrbs1, Srbd1,
Rps20, Cep78, Zfp408, Sec24c, Mef2d, Actr2, Zfp119a, Zfp668, Rnf149, Ralgapa2, Ndufb4, Wdr20, Usp7, Slc29a3, Dpf2, Cant1, Birc2, Pycr3, Ccdc14, Uri1, Spidr, Samd8, Mtmr10, Spag9, Rfesd,
Rab3ip, Hsp90ab1, Ctcf, Pdp1, Cep63, Anapc13, Slc37a4, Pole4, Nadsyn1, Srrd, Specc1l, Hps4, Gcnt1, Bnip3l, Rab1b, Fth1, Elmo2, Ankrd13d, Zc3h14, Ifnar1, Kctd6, Cnot4, Pcnx4, Mcrs1, Nmnat1,
Lzic, Atp6v0d1, Rnf7, H3f3a, Cct8, Mrpl45, Ube3b, Spryd3, Rps16, Kctd10, Uba6, Gpr19, Tmem127, Ciao1, Baiap2, Zxdc, Rbbp6, Tpst2, Itprid2, Itgb1bp1, Cpsf3, Amd2, Amd1, Tkt, Mmd,
Mars2, Etv5, Atg14, Mrps9, Urb1, Sntb2, Mrpl39, Mdn1, Nelfa, Avl9, Atf2, Hs6st1, Setd3, Ccnk, Bach1, Jpt2, Fdxacb1, Cfap68, Eif4h, Fbxo5, Ube4b, Arl4a, Agpat2, Gpr146, Ttyh2,
Anapc10, Abce1, Pcbp2, Mtmr14, Pigm, Fhip2a, Wdr27, Frg2f1, BC004004, 1600012H06Rik, Numbl, Cnot8, Osbpl9, Map4k1, Eif3k, Camk2g, Pdia6, Jund, Eid1, Inf2, Ccdc9, Usp20, Ndufb6, BC005624, Acad12,
Ubc, Depdc5, Gan, Dyrk3, Snx25, Ptpn11, Ociad1, Lrfn1, Nxf1, Bms1, Actr3, Tmem250, Tent2, Selenoi, Rnd2, Pip4k2c, Ndrg3, Echdc1, Rlf, Msh3, Fam219a, Dnai1, Dhfr, Sp2, Rpl23
